Organism: Bos taurus
Source: Gene Ontology annotations
Aspect: biological process
Evidence codes: IBA biological aspect of ancestor

Genes annotated directly (2):
- SLC66A1 (solute carrier family 66 member 1): involved in, IBA
- TMEM44 (transmembrane protein 44): involved in, IBA

GO term: basic amino acid transmembrane export from vacuole
The directed movement of basic amino acids out of the vacuole, across the vacuolar membrane.
Identifier: GO:0034488
Parent terms: is a amino acid transmembrane export from vacuole; is a vacuolar amino acid transmembrane transport; is a basic amino acid transmembrane transport
